male pronucleus assembly
Drosophila melanogaster, Gene Ontology annotations

The conversion at fertilization of the inactive sperm nucleus into a male pronucleus with its chromosomes processed for the first zygotic division.

Identifier: GO:0035039
Parent terms: is a nucleus organization; is a organelle assembly; part of single fertilization
Child terms with annotated genes: sperm DNA decondensation (10)
Aspect: biological process
Evidence codes: IMP mutant phenotype

Genes annotated directly (1):
- sra (sarah): involved in, IMP PMID:16860744

Further genes annotated to more specific terms (10):
Chd1 dhd snky Iswi mamo Hira Nph Nlp P32 Nap1
